WIN55212-2
Homo sapiens, DGIdb

Targets (19):
- ALDH1A1 (aldehyde dehydrogenase 1 family member A1): DTC
- CBX1 (chromobox 1): DTC
- CNR1 (cannabinoid receptor 1): agonist; DTC, GuideToPharmacology
- CNR2 (cannabinoid receptor 2): agonist; DTC, GuideToPharmacology
- CYP2C19 (cytochrome P450 family 2 subfamily C member 19): DTC
- CYP2C9 (cytochrome P450 family 2 subfamily C member 9): DTC
- CYP3A4 (cytochrome P450 family 3 subfamily A member 4): DTC
- EHMT2 (euchromatic histone lysine methyltransferase 2): DTC
- GLRA1 (glycine receptor alpha 1): DTC
- GLRA2 (glycine receptor alpha 2): inhibitor; DTC, GuideToPharmacology
- GLRA3 (glycine receptor alpha 3): inhibitor; GuideToPharmacology
- IDH1 (isocitrate dehydrogenase (NADP(+)) 1): DTC
- KCNH2 (potassium voltage-gated channel subfamily H member 2): DTC
- KDM4A (lysine demethylase 4A): DTC
- MTOR (mechanistic target of rapamycin kinase): DTC
- NPSR1 (neuropeptide S receptor 1): DTC
- PAX8 (paired box 8): DTC
- TARDBP (TAR DNA binding protein): DTC
- THPO (thrombopoietin): DTC
